Organism: Drosophila melanogaster
Source: Alliance of Genome Resources disease annotations
Evidence codes: IEA electronic annotation

Associated genes (1):
- mal (maroon-like): implicated via orthology, IEA based on MOCOS (Hsa), Mocos (Mmu)

Disease: xanthinuria type II
A xanthinuria characterized by deficiency of xanthine dehydrogenase and aldehyde oxidase that has material basis in homozygous or compound heterozygous mutation in the MOCOS gene on chromosome 18q12.
Identifier: DOID:0070453
Synonyms: combined deficiency of xanthine dehydrogenase and aldehyde oxidase; MOCOS-RELATED CONDITION; XAN2; xanthinuria type 2
Parent terms: is a xanthinuria
